Organism: Caenorhabditis elegans
Source: WormEnrichr library Coexpression Predicted GO Biological Process 2018
Set type: genes predicted for the term from their co-expression with genes already linked to it

Genes (181):
mgl-3 rgs-1 unc-26 irk-3 rimb-1 lgc-37 ceh-44 K11H12.9 gpa-14 unc-13 unc-31 npr-27 unc-119 eat-4 lgc-57 ckr-2 amt-3 tbc-16 unc-16 unc-14 egl-47 cdka-1 unc-79 gcy-23 unc-2
mgl-2 lgc-31 C09G1.4 snx-27 gar-1 unc-86 B0198.3 glc-3 gcy-18 unc-9 acr-2 egl-3 flp-1 acy-2 ceh-24 egl-36 nhr-6 pde-3 pag-3 sad-1 qui-1 lgc-30 dop-3 dop-6 flp-9
gar-2 dop-5 tag-180 glr-1 npr-16 npr-4 trk-1 cpna-5 dop-2 F10E7.9 unc-104 cal-4 syd-1 ptp-3 rab-3 ser-2 aptf-1 lgc-39 tbc-8 olrn-1 tbc-18 pdfr-1 daf-4 osm-3 trp-2
zag-1 unc-41 abts-3 gcy-7 dyn-1 gpa-3 mec-4 ptl-1 ser-3 npr-18 sta-1 lgc-38 egl-2 unc-25 mapk-15 nca-2 ida-1 vab-1 nsf-1 ccb-1 sax-7 M03C11.1 acr-12 madd-4 egl-21
gcy-15 mod-1 lad-2 twk-39 cho-1 lgc-56 pde-1 gpa-7 daf-19 nmr-1 unc-7 daf-37 unc-17 glr-3 ceh-17 snn-1 mtm-6 ubc-21 bug-1 lgc-10 snt-7 cwp-5 sbt-1 cab-1 zfp-1
lgc-58 grk-2 npr-3 cpna-4 unc-80 sol-1 cls-3 gbb-1 lgc-4 gbb-2 odr-10 gnrr-4 gcy-8 avr-14 snet-1 rbf-1 cmk-1 aex-3 unc-40 F21D12.3 dgk-1 unc-103 mec-7 gnrr-1 acr-19
lim-4 ubc-17 ckk-1 snt-3 acr-18 ser-1 lgc-46 rga-6 glr-5 unc-77 jnk-1 unc-10 snt-4 gpcp-1 npr-24 unc-18 osm-1 acr-5 twk-29 F54C9.7 gex-3 dkf-2 C35D10.12 npr-17 tyra-3
daf-5 marc-5 sulp-1 dop-1 ncx-4 cha-1

Gene set: positive regulation of locomotion involved in locomotory behavior (GO:0090326)
